Organism: Sus scrofa
Source: Gene Ontology annotations
Aspect: biological process
Evidence codes: IEA electronic annotation

Genes annotated directly (1):
- WNT3A (Wnt family member 3A): involved in, IEA

GO term: regulation of postsynapse to nucleus signaling pathway
Any process that modulates the frequency, rate or extent of postsynapse to nucleus signaling pathway.
Identifier: GO:1905539
Synonyms: regulation of postsynaptic signaling to nucleus
Parent terms: is a regulation of signal transduction
Regulates: regulates postsynapse to nucleus signaling pathway
